GO term: positive regulation of cytoplasmic mRNA processing body assembly
Species: Caenorhabditis elegans
Database: Gene Ontology annotations
Description: Any process that increases the rate, frequency, or extent of the aggregation, arrangement and bonding together of proteins and RNA molecules to form a cytoplasmic mRNA processing body.
Identifier: GO:0010606
Parent terms: is a regulation of cytoplasmic mRNA processing body assembly; is a positive regulation of organelle assembly
Regulates: positively regulates P-body assembly
Aspect: biological process
Evidence codes: IEA electronic annotation

Genes annotated directly (1):
- panl-3 (PAN2-PAN3 deadenylation complex subunit PAN3): involved in, IEA
